Organism: Homo sapiens
Source: DSigDB
Evidence: text mining of abstracts

Genes named with it (2):
- BORA (BORA aurora kinase A activator): PMID 21088957, 23954676, 20561963, 20842721, 21875607, 21420906
- PRL (prolactin): PMID 23342243, 20420486, 21323396, 21655346, 24677189, 23810019

Compound: Asenapine
